monounsaturated fatty acid biosynthetic process
Rattus norvegicus, Gene Ontology annotations

The chemical reactions and pathways resulting in the formation of monounsaturated fatty acid.

Identifier: GO:1903966
Synonyms: monounsaturated fatty acid anabolism; monounsaturated fatty acid biosynthesis; monounsaturated fatty acid formation; monounsaturated fatty acid synthesis
Parent terms: is a fatty acid biosynthetic process
Aspect: biological process
Evidence codes: IBA biological aspect of ancestor; ISO sequence orthology

Genes annotated directly (4):
- Scd (stearoyl-CoA desaturase): acts upstream of or within, ISO | involved in, IBA; ISO
- Scd2 (stearoyl-Coenzyme A desaturase 2): acts upstream of or within, ISO | involved in, IBA
- Scd3 (stearoyl-coenzyme A desaturase 3): acts upstream of or within, ISO | involved in, IBA
- Scd4 (stearoyl-coenzyme A desaturase 4): acts upstream of or within, ISO | involved in, IBA; ISO
